Gene list: slc12a3
Organism: Homo sapiens
Source: Harmonizome dataset GeneRIF Biological Term Annotations
Set type: biological term
Association: gene-biological term associations from literature-supported statements describing functions of genes
Measurement: association by literature curation
solute carrier family 12 (sodium/chloride transporter), member 3. This gene encodes a renal thiazide-sensitive sodium-chloride cotransporter that is important for electrolyte homeostasis. This cotransporter mediates sodium and chloride reabsorption in the distal convoluted tubule. Mutations in this gene cause Gitelman syndrome, a disease similar to Bartter's syndrome, that is characterized by hypokalemic alkalosis combined with hypomagnesemia, low urinary calcium, and increased renin activity associated with normal blood pressure. This cotransporter is the target for thiazide diuretics that are used for treating high blood pressure. Multiple transcript variants encoding different isoforms have been found for this gene. [provided by RefSeq, Jul 2008] (NCBI Entrez Gene Database, 6559)

Genes (3):
- CLCNKB (chloride voltage-gated channel Kb)
- PVALB (parvalbumin)
- SLC12A3 (solute carrier family 12 member 3)
